Organism: Danio rerio
Source: Alliance of Genome Resources curated wild-type expression
Aspect: zebrafish anatomy

Genes expressed here (11):
- dlx1a (distal-less homeobox 1a): (Larval:Day 4, RNA in situ) PMID:16534783; (Larval:Protruding-mouth, RNA in situ) PMID:16534783; 1 more
- dlx3b (distal-less homeobox 3b): (Larval:Day 4, RNA in situ) PMID:16534783; (Larval:Day 6, RNA in situ) PMID:16534783; 1 more
- dlx2b (distal-less homeobox 2b): (Larval:Day 5, RNA in situ) PMID:16534783
- dlx6a (distal-less homeobox 6a): (Larval:Day 5, RNA in situ) PMID:16534783; (Larval:Day 4, RNA in situ) PMID:16534783
- dlx4b (distal-less homeobox 4b): (Larval:Day 5, RNA in situ) PMID:16534783; (Larval:Day 4, RNA in situ) PMID:16534783
- dlx2a (distal-less homeobox 2a): (Larval:Day 5, RNA in situ) PMID:16534783; (Larval:Protruding-mouth, RNA in situ) PMID:16534783
- dlx5a (distal-less homeobox 5a): (Larval:Day 6, RNA in situ) PMID:16534783; (Larval:Protruding-mouth, RNA in situ) PMID:16534783; 3 more
- acana (aggrecan a): (Larval:Day 5, RNA in situ) PMID:15003632
- gsc (goosecoid): (Pharyngula:Prim-25, RNA in situ) PMID:15944192
- pthlhb (parathyroid hormone-like hormone b): (Larval:Protruding-mouth, RNA in situ) PMID:22761277
- dlx4a (distal-less homeobox 4a): (Larval:Protruding-mouth, RNA in situ) PMID:16534783; (Larval:Days 7-13, RNA in situ) PMID:16534783; 3 more

Structure: symplectic
The symplectic is an irregularly rod-shaped cartilage replacement bone articulating with the hyomandibular and quadrate.
Identifier: ZFA:0000692
Synonyms: symplectics
Parent terms: is a endochondral bone; part of dorsal hyoid arch
